# L-aspartate biosynthetic process

Organism: Mus musculus
Source: Gene Ontology annotations
Aspect: biological process
Evidence codes: IBA biological aspect of ancestor; IDA direct assay

The chemical reactions and pathways resulting in the formation of aspartate, the anion derived from aspartic acid, 2-aminobutanedioic acid.

Genes annotated directly (4):
- Got1l1 (glutamic-oxaloacetic transaminase 1-like 1): involved in, IBA
- Aspa (aspartoacylase): involved in, IDA PMID:10837925
- Got2 (glutamatic-oxaloacetic transaminase 2, mitochondrial): acts upstream of or within, IDA PMID:4193185
- Got1 (glutamic-oxaloacetic transaminase 1, soluble): acts upstream of or within, IDA PMID:4193185 | involved in, IBA

Identifier: GO:0006532
Synonyms: aspartate anabolism; aspartate biosynthesis; aspartate formation; aspartate synthesis
Parent terms: is a aspartate metabolic process; is a aspartate family amino acid biosynthetic process; is a dicarboxylic acid biosynthetic process
